Organism: Homo sapiens
Source: Enrichr library Rummagene transcription factors
Set type: gene sets mined from supplementary tables of open-access papers
Resource: https://rummagene.com/

Genes (50):
- AQP3 (aquaporin 3 (Gill blood group))
- ARL4C (ARF like GTPase 4C)
- BAZ1A (bromodomain adjacent to zinc finger domain 1A)
- BBC3 (BCL2 binding component 3)
- BCL3 (BCL3 transcription coactivator)
- BST2 (bone marrow stromal cell antigen 2)
- BTG1 (BTG anti-proliferation factor 1)
- CALML3 (calmodulin like 3)
- CNN2 (calponin 2)
- DHRS3 (dehydrogenase/reductase 3)
- EGR3 (early growth response 3)
- EGR4 (early growth response 4)
- ERRFI1 (ERBB receptor feedback inhibitor 1)
- FABP5 (fatty acid binding protein 5)
- FABP5P3 (fatty acid binding protein 5 pseudogene 3)
- FGFR2 (fibroblast growth factor receptor 2)
- FRMD4B (FERM domain containing 4B)
- GADD45B (growth arrest and DNA damage inducible beta)
- GSN (gelsolin)
- IGFBP7 (insulin like growth factor binding protein 7)
- JAG1 (jagged canonical Notch ligand 1)
- JUNB (JunB proto-oncogene, AP-1 transcription factor subunit)
- KLF2 (KLF transcription factor 2)
- KRT19 (keratin 19)
- LAMB3 (laminin subunit beta 3)
- LGALS1 (galectin 1)
- LMO2 (LIM domain only 2)
- LMO4 (LIM domain only 4)
- MATN2 (matrilin 2)
- MT1X (metallothionein 1X)
- MT2A (metallothionein 2A)
- MYL9 (myosin light chain 9)
- NR4A1 (nuclear receptor subfamily 4 group A member 1)
- NUPR1 (nuclear protein 1, transcriptional regulator)
- PCDH9 (protocadherin 9)
- PHYHIPL (phytanoyl-CoA 2-hydroxylase interacting protein like)
- PLTP (phospholipid transfer protein)
- PMAIP1 (phorbol-12-myristate-13-acetate-induced protein 1)
- PTMS (parathymosin)
- RND3 (Rho family GTPase 3)
- S100A6 (S100 calcium binding protein A6)
- SGCA (sarcoglycan alpha)
- SPARCL1 (SPARC like 1)
- SPINK5 (serine peptidase inhibitor Kazal type 5)
- TAGLN (transgelin)
- TIMP3 (TIMP metallopeptidase inhibitor 3)
- TMSB4X (thymosin beta 4 X-linked)
- USP31 (ubiquitin specific peptidase 31)
- VAMP5 (vesicle associated membrane protein 5)
- VIM (vimentin)

Gene set: PMC7471510-LSA-2020-00744 TableS2.docx-5-IRF1 IRF1
Study: PMC7471510
